GPR61 IDG GPCR ARCHS4 coexpression
Homo sapiens, Enrichr library ARCHS4 IDG Coexp

Set type: genes whose expression correlates most with the named gene across public RNA-seq samples
Resource: http://amp.pharm.mssm.edu/archs4

Genes (299):
ADAM11, ADAM22, ADAM23, ADCY1, ADGRB2, ADH5P4, AGAP2, AJAP1, AK5, ANK2, APBA1, APBB1, APLP1, ARHGEF9, ARNT2, ASTN1, ATP1A3, ATP2B2, ATP2B3, ATP9A, ATRNL1, B4GAT1, BEX4, BRSK1, BSN,
BTBD8, C11orf87, C20orf202, CA11, CABP1, CACNA1E, CACNB4, CACNG3, CADM2, CADM3, CALM1, CALM3, CALY, CAMK2A, CAMK2B, CASKIN1, CCDC184, CCDC85A, CCK, CDK3, CDK5R2, CDKL5, CDS2, CELF4, CELF5,
CEND1, CHD5, CHN1, CHRM1, CHRNB2, CICP13, CLIP3, CLSTN3, CLVS2, CNTNAP1, CPLX2, CREG2, CTB-47B8.5, CTD-2244C20.1, CTD-2555K7.1, CTNNA2, CTNND2, CYP46A1, DCLK1, DDN, DDX25, DEAF1, DIRAS1, DIRAS2, DIRC3,
DLG2, DLG4, DLGAP1, DNAJC6, DNM1, DNM3, DOCK3, DRP2, DSCAML1, DUX4L9, EIF3KP1, ENC1, ENPP7P6, EPB41L1, FAIM2, FAM131B, FAM163B, FEV, FGF13, FRMPD4, FRRS1L, FUT9, GABARAPL1, GABBR1, GABRA1,
GABRA4, GABRA5, GABRG2, GALNT17, GALNTL6, GDI1, GNAO1, GNG3, GPR52, GRIA1, GRIA2, GRIN1, GRIN2A, GRIN2B, GRM5, HECW1, HPCA, HPCAL4, HSPA12A, HTATSF1P2, HTR5A, IDS, IGHV3-62, IQCJ, JPH3,
JPH4, KALRN, KCNA1, KCNA2, KCNC2, KCNH1, KCNH3, KCNJ4, KCNJ9, KCNQ2, KCNS1, KCNS2, KCNT1, KCTD2, KIAA0513, KIAA1549L, KIF1A, KIF1B, KIF3C, KIF5A, KIF5C, KLC1, KRT222, LMO3, LMTK3,
LONRF2, LRFN5, LRP1B, LRTM2, MAP1A, MAP2, MAPK8IP1, MAPK8IP2, MAPRE3, MAPT, MIMS3P, MOAP1, MTURN, MYRIP, MYT1L, NAP1L5, NAPB, NCDN, NCS1, NDFIP1, NDRG4, NECAB1, NFASC, NGEF, NMNAT2,
NPTXR, NRGN, NRXN2, NSG2, NTRK3, OLFM1, OPCML, OTOP3, OTUD7A, PABPC1P2, PACS2, PACSIN1, PCDHGC5, PCLO, PEX5L, PGBD5, PHF24, PHYHIP, PITPNM3, PLCB1, PLPPR5, PNMA2, PNMA8B, PPFIA2, PPP2R2B,
PPP2R2C, PPP3R1, PREPL, PRKAR1B, PSD, PSD3, PTPN5, RAB3A, RAB3C, RAB6B, RAPGEF4, RAPGEF5, RASD2, RASGRF1, RBFOX1, REEP2, RGS7, RGS7BP, RIMS3, RIMS4, RP11-356C4.6, RP11-382H24.2, RP11-577N1.2, RP11-863K10.4, RP5-1187M17.10,
RPH3A, RTN3, RTN4, RUNDC3A, SAMD14, SBF1P1, SCAMP5, SCN2A, SCN2B, SCN3B, SCN8A, SEPTIN3, SEPTIN5, SHISA7, SLC12A5, SLC17A7, SLC1A2, SLC22A17, SLC35G6, SLC4A10, SLC6A17, SLC6A7, SLC8A2, SMIM10L2A, SMIM10L2B,
SMIM43, SNAP25, SNAP91, SNCB, SNPH, SNX32, SORCS3, SPTBN4, SRCIN1, ST8SIA3, STMN2, STX1A, STX1B, STXBP1, STXBP5L, SULT4A1, SV2A, SV2B, SYBU, SYN1, SYN2, SYNGR1, SYNGR3, SYNPR, SYP,
SYT1, SYT11, TMEM130, TMEM151B, TMEM178A, TMEM178B, TMEM35A, TMEM59L, TMOD2, TPPP, TRAV13-1, TRBV23-1, TSPYL4, TTC9B, TUBB2A, UNC13A, UNC5A, UNC80, VAMP2, VSNL1, VXN, YWHAG, YWHAH, ZNF365
